negative regulation of G2/MI transition of meiotic cell cycle
Aspergillus nidulans FGSC A4, Gene Ontology annotations

Any signaling pathway that decreases or inhibits the activity of a cell cycle cyclin-dependent protein kinase to modulate the switch from G2 phase to MI phase of the meiotic cell cycle.

Identifier: GO:0110031
Parent terms: is a regulation of G2/MI transition of meiotic cell cycle; is a negative regulation of meiotic cell cycle phase transition; is a negative regulation of cell cycle G2/M phase transition
Regulates: negatively regulates G2/MI transition of meiotic cell cycle
Aspect: biological process
Evidence codes: IBA biological aspect of ancestor

Genes annotated directly (1):
- ANIA_05822 (tyrosine protein kinase SWE1): involved in, IBA
